Organism: Homo sapiens
Source: Enrichr library Elsevier Pathway Collection
Set type: genes taking part in a curated pathway
Resource: http://www.transgene.ru/disease-pathways/

Genes (28):
ACHE, BRAF, CACNA1B, CAMK1, CAMK4, CAMKK1, CAMKK2, CREB1, GABBR1, GABBR2, GAD1, GNAI1, KCNA1, KCNJ14, KCNJ3, KCNJ5, KCNJ6, MAP2K1, MAP2K2, MAPK3, RAP1A, SLC18A2, SLC32A1, SNAP25, SRC,
SYN1, TRPV1, TRPV2

Gene list: GABA(B)R -> Postsynaptic Inhibition
